Organism: Caenorhabditis elegans
Source: WormBase phenotype annotations

Genes whose perturbation gives this phenotype (40):
- F28C6.11 (ncRNA): (RNAi) WBPaper00065861
- rpl-13A (Large ribosomal subunit protein uL13): (RNAi) WBPaper00065861
- rpl-13 (Large ribosomal subunit protein eL13): (RNAi) WBPaper00065861
- Y24D9A.9 (ncRNA): (RNAi) WBPaper00065861
- lelo-4 (Late ELOngation arrest): (RNAi) WBPaper00065861
- rpl-36A (Large ribosomal subunit protein eL42): (RNAi) WBPaper00065861
- rpl-15 (Large ribosomal subunit protein eL15): (RNAi) WBPaper00065861
- rpl-6 (Large ribosomal subunit protein eL6): (RNAi) WBPaper00065861
- rpl-7 (Large ribosomal subunit protein uL30): (RNAi) WBPaper00065861
- rpl-32 (60S ribosomal protein L32): (RNAi) WBPaper00065861
- R151.13 (ncRNA): (RNAi) WBPaper00065861
- C18A3.3 (putative rRNA-processing protein EBP2 homolog): (RNAi) WBPaper00065861
- F10E7.9 (Amino acid permease/ SLC12A domain-containing protein): (RNAi) WBPaper00065861
- F53G12.12 (ncRNA): (RNAi) WBPaper00065861
- B0041.9 (ncRNA): (RNAi) WBPaper00065861
- ZK686.2 (Putative ATP-dependent RNA helicase ZK686.2): (RNAi) WBPaper00065861
- rpl-7A (Large ribosomal subunit protein eL8): (RNAi) WBPaper00065861
- rpl-18A (Large ribosomal subunit protein eL20): (RNAi) WBPaper00065861
- rpl-23 (Large ribosomal subunit protein uL14): (RNAi) WBPaper00065861
- rpl-26 (Large ribosomal subunit protein uL24): (RNAi) WBPaper00065861
- T06E6.1 (WD repeat-containing protein 74): (RNAi) WBPaper00065861
- eif-6 (Eukaryotic translation initiation factor 6): (RNAi) WBPaper00065861
- rpl-4 (Large ribosomal subunit protein uL4): (RNAi) WBPaper00065861
- nog-1 (Nucleolar GTP-binding protein 1): (RNAi) WBPaper00065861
- rpl-35 (Large ribosomal subunit protein uL29): (RNAi) WBPaper00065861
- rrp-1 (Ribosomal RNA processing protein 1 homolog): (RNAi) WBPaper00065861
- fib-1 (rRNA 2'-O-methyltransferase fibrillarin): (RNAi) WBPaper00065861
- C16A3.6 (Protein MAK16 homolog): (RNAi) WBPaper00065861
- K11H12.13 (ncRNA): (RNAi) WBPaper00065861
- rpl-14 (Large ribosomal subunit protein eL14): (RNAi) WBPaper00065861
- rpl-3 (Large ribosomal subunit protein uL3): (RNAi) WBPaper00065861
- C03D6.1 (Piwi domain-containing protein): (RNAi) WBPaper00065861
- Y24D9A.10 (ncRNA): (RNAi) WBPaper00065861
- R151.11 (ncRNA): (RNAi) WBPaper00065861
- rpl-18 (Large ribosomal subunit protein eL18): (RNAi) WBPaper00065861
- R151.12 (ncRNA): (RNAi) WBPaper00065861
- F44G4.1 (Brix domain-containing protein F44G4.1): (RNAi) WBPaper00065861
- rsl-24D1 (putative ribosome biogenesis protein RLP24): (RNAi) WBPaper00065861
- rpl-35A (Large ribosomal subunit protein eL33): (RNAi) WBPaper00065861
- K11H12.12 (ncRNA): (RNAi) WBPaper00065861

Phenotype: nucleolar vacuole phenotype
Animals exhibit variations in the formation, appearance or functioning of nucleolar vacuoles, compared to control animals.
Identifier: WBPhenotype:0002673
Parent terms: is a nucleolus variant
